Organism: Homo sapiens
Source: ChEA3 tissue library, lymphatic
Content: genes co-expressed with the factor in samples of this tissue

Co-expressed genes (300):
NR4A1, EGR1, RBM24, APOLD1, HOXC12, ATP1A2, CNN1, ACTG2, DAB1, JPH2, KLF4, NPAS4, CSRNP1, TMEM35A, DES, SERTAD1, KCNS2, PDLIM3, OXGR1, CASQ2, RASL12, PNCK, NTRK3, EDIL3, TENT5B,
CAP2, ID4, TPM2, DNAJB5, DOK5, HTR2A, CRYAB, RP11-309L24.6, RPE65, SORBS1, HAPLN2, PDZRN4, CXCL2, CSRP1, THBD, OSR2, DTNA, SPEG, MAOB, FZD7, MYLK, KLF9, DBNDD2, NEXN, PI15,
ADAMTS1, IRAG1, NTN1, RP11-481H12.1, PLN, GSTA3, AOC3, ACTA2, GADD45B, PHYHIP, ANGPTL1, DSTN, FILIP1L, MYH11, NFIL3, DMRT3, KCNMB1, RAB9B, TUBAL3, HMGCLL1, RIPPLY2, LMOD1, TAMALIN, CSDC2, SH3BGR,
HSPB3, PPP1R14A, DCAF12L2, MFAP4, CCDC3, SBSPON, ZFAND5, CFD, MYOCD, PRELP, PDZRN3, PTGS2, SGCA, TRIB1, PPP1R12B, APCDD1, TMEM47, SLC26A10P, ADAM33, HSPB7, SLMAP, CFL2, MT1M, HEY2, TGFB3,
TMOD1, FXYD1, RPL9P31, KLF11, FHL1, ACKR3, AC092718.1, ECM2, NR4A3, GASK1A, EBF2, MYLKP1, TCEAL1, JUNB, CCN3, SCN3B, GNAL, RPRM, ZFP36, HOXC10, BAG2, HSPB8, RERG, LHFPL6, CDC37L1,
SYNPO2, NXPH3, CPXM2, MYC, THBS4, GLT8D2, TPM1, RRAD, TRPC4, SELP, PLA2G5, SBDS, PARM1, FMOD, ITGA7, MSRB3, PRKAA2, RCAN1, MLF1, SOCS3, CPE, CLEC3B, FOSB, ADCY5, ITIH5,
SCUBE3, EGR3, C11orf96, ANO1, MYOC, HPSE2, ANKRD29, SOD3, C1QTNF1, PLAC9, MUSTN1, NFKBIZ, MGP, FILIP1, AQP1, SMOC2, CHSY1, GSTM5, COPZ2, DPT, COX7A1, ADGRL3, H1-9P, SFRP1, SLC25A4,
LNP1, IFRD1, OMD, TPPP3, METTL24, JUN, CKMT2, OGN, RND3, SCARA5, TNMD, DNAJC18, SYNM, SPARCL1, HSPB2, CDKN1A, CCL8, EMP1, SYNDIG1, TNXB, RXRG, LMX1A, PLA2G4A, IL33, MFAP5,
SBDSP1, CCN5, HR, PLCXD3, MXRA8, PLPP3, SLC1A7, SMARCD3, HSPB2-C11orf52, PDE5A, CHRDL1, C1QTNF2, SELENOW, ANGPTL5, HBEGF, PODN, GARNL3, SELENOM, SGCD, LGI3, RNF122, TCEAL4, RAMP2, LGI4, SLC19A2,
HIGD1AP11, TEAD3, CRTAP, SELE, IL6, HRCT1, FHL2, CYBRD1, SMIM10, TCEAL3, PWWP3B, RAB23, SCRG1, CTSK, MYLIP, TAGLN, GSC, AC003682.17, PTGIS, FABP3, SGCE, RNF180, PDGFC, ALDH1A2, C1orf54,
MT1A, SCN4B, NDN, PLCB4, PLK5, RP11-136C24.3, TBX15, LRRC70, PLPPR4, BCL2L2, PALLD, NRN1, FAM180B, CPQ, NECAB1, PALM, PDE1A, ENTREP1, FOSL2, RAPGEF4, ITGA8, RIIAD1, SLC25A47, ROBO3, INMT,
FBLN7, CXCL14, FOXC1, LGALSL, PCP4L1, PCDHB4, VIT, CPED1, NPTN, CDK15, SNCG, IGFBP6, RCAN2, RGS7BP, AC108448.2, PPDPFL, XG, NMNAT2, RP11-169D4.3, DPYSL3, FHL5, KCNH2, LDB3, PI16, HADHAP1

Transcription factor: ATF3 (activating transcription factor 3)
